# PMC5641113 F9

Organism: Homo sapiens
Source: Enrichr library PFOCR Pathways 2023
Set type: genes read from a pathway figure of a published paper
Resource: https://pfocr.wikipathways.org/

Genes (18):
ANGPT2, ATF2, BAD, BCR, CD19, EIF4E, IL2RG, KIT, MDM2, MTOR, PKN2, PTEN, PTK2, RBL2, RHEB, RXRA, SYK, YWHAE

Study: PMC5641113
